Organism: Candida parapsilosis CDC317
Source: Gene Ontology annotations
Aspect: molecular function
Evidence codes: IEA electronic annotation

Genes annotated directly (1):
- CPAR2_803540 (uncharacterized protein): enables, IEA

Further genes annotated to more specific terms (72):
ALI1 ALR1 ATP18 ATP20 ATP4 atp6 ATP7 atp8 atp9 CapafMp11 CCH1 cox1 cox2 cox3 CPAR2_101870 CPAR2_108090 CPAR2_200240 CPAR2_200690 CPAR2_202660 CPAR2_203490 CPAR2_204940 CPAR2_206320 CPAR2_209670 CPAR2_210500 CPAR2_212080
CPAR2_212100 CPAR2_212610 CPAR2_402770 CPAR2_407780 CPAR2_501340 CPAR2_503090 CPAR2_600020 CPAR2_600210 CPAR2_601040 CPAR2_802240 CPAR2_803500 CPAR2_803810 CPAR2_805630 CPAR2_806710 CPAR2_806720 CRP1 CUP5 cytb ENA2 FESUR1 FLC2 FTH1 FTH2 FTR1 GEF2
HAK1 MNR2 MRS2 nad3 nad4 nad5 NDH51 PHM7 SMF12 SMF3 SPO75 STV1 TRK1 VCX1 VMA10 VMA11 VMA13 VMA4 VMA5 VMA7 ZRT1 ZRT2

GO term: monoatomic ion transmembrane transporter activity
Enables the transfer of an ion from one side of a membrane to the other.
Identifier: GO:0015075
Synonyms: ion transporter activity
Parent terms: is a transmembrane transporter activity
Child terms with annotated genes: monoatomic ion channel activity (9); monoatomic cation transmembrane transporter activity (69); monoatomic anion transmembrane transporter activity (2); active monoatomic ion transmembrane transporter activity (27)
